Phenotype: Generalized osteosclerosis
Species: Homo sapiens
Database: Human Phenotype Ontology gene annotations
Description: An abnormal increase of bone mineral density with generalized involvement of the skeleton.
Identifier: HP:0005789
Synonyms: Diffuse, symmetrical osteosclerosis; Generalised osteosclerosis; Osteosclerosis, diffuse symmetrical
Parent terms: is a Increased bone mineral density

Genes with this phenotype in their diseases (9):
- CTSK (cathepsin K): Pycnodysostosis (ORPHA:763, frequent)
- DHCR24 (24-dehydrocholesterol reductase): desmosterolosis (OMIM:602398, 1/2)
- PHEX (phosphate regulating endopeptidase X-linked): X-linked hypophosphatemia (ORPHA:89936, very rare)
- PLEKHM1 (pleckstrin homology and RUN domain containing M1): Intermediate osteopetrosis (ORPHA:210110, frequent)
- TCIRG1 (T cell immune regulator 1, ATPase H+ transporting V0 subunit a3): Intermediate osteopetrosis (ORPHA:210110, frequent)
- PTH1R (parathyroid hormone 1 receptor): chondrodysplasia Blomstrand type (OMIM:215045)
- SOST (sclerostin): Hyperostosis corticalis generalisata (ORPHA:3416, very frequent)
- LRP5 (LDL receptor related protein 5): autosomal dominant osteopetrosis 1 (OMIM:607634); Endosteal hyperostosis, Worth type (ORPHA:2790, very frequent); Hyperostosis corticalis generalisata (ORPHA:3416, very frequent)
- CLCN7 (Cl-/H+ antiporter 7): Albers-Schönberg osteopetrosis (ORPHA:53, very frequent); Intermediate osteopetrosis (ORPHA:210110, frequent); autosomal dominant osteopetrosis 2 (OMIM:166600)
